PMC6844187-Table 15.xlsx-deg-S15 Table Genes That Exhibited Significant Differences Between Goats And Sheep FDR 10 Log2FC 2 In Response To LPS IRF6
Homo sapiens, Enrichr library Rummagene transcription factors

Study: PMC6844187
Set type: gene sets mined from supplementary tables of open-access papers
Resource: https://rummagene.com/

Genes (189):
RNF19B ATP13A3 HEXD CCL5 CLCF1 MEFV FAM20C RGS2 TGM2 NBEAL2 TSFM ACSL4 HDAC9 NOCT RARA PTGFR PLCD1 CDO1 CCL20 DHRS3 RIPK2 NYNRIN TGFBR3 ZHX2 CD47
NLRP3 IL6 TNFSF10 CERK OCLN FAS BACE2 TNIP3 IL33 NFKBIA TREM1 IFIT2 PPIF CISH SLC6A6 SLC28A3 ICAM1 SPRY3 CREM IL23A GCNT4 MERTK SLAMF8 CES5A KIT
CA12 SLC7A11 MST1R RAB3IL1 IRF1 SLC1A2 DLK2 PTX3 WWC1 GNG4 ZC3H12A BACH2 PTPN12 TNFRSF9 SV2C IRAK2 BCAS1 CSF3 RSAD2 ROBO2 TNFAIP6 NFKB1 SLC26A9 SMURF1 RELB
CDV3 VCAN GEM RASAL2 GJB2 IRAK3 SOCS2 IL36B TBC1D21 PDE4B C1QL2 GLIS3 EREG JAK2 MEDAG NFKBIE HOMER3 NTRK2 IFIH1 ADAMTS9 ACAP3 FBP2 RND1 ITGB8 NLRP12
IKBKE PTPN1 TNFAIP3 AHNAK2 CUEDC1 MX2 MAPKAPK3 NAB1 CCPG1 MID1 IGFBP1 EAF2 MOCOS NFKBIZ CEP83 CRTAM KANK2 FOXO1 NFKB2 DENND5A MSC IL1RN CD274 CPNE3 TYK2
ADAMTS5 DIRAS1 GSAP GNE EDN1 ID3 INHBA KCNJ15 DCLK2 ISG15 NETO2 LIF MYRFL STC1 LRRC8C CLMP PHLDA1 JPH2 DRAM1 IL1B SDC4 EPCAM TAP1 PTHLH SOD2
GPR84 TNFSF15 MX1 LRRC17 ABCD2 PLA2G4A BIRC3 WWC2 SLCO4A1 SYT4 SLC2A6 HBEGF CARD10 ADAMTS4 SIPA1L2 ABL1 MBNL2 CD40 MEF2C N4BP3 ABCC4 PCBP4 KCNJ8 CSF2 ALCAM
IRS1 KIAA1671 GPAT3 SEMA6A CD44 PTER IGFBP4 ATP10B CPNE6 MAPRE2 RASSF8 BTG2 GLI1 IFNAR2
